# oculus-parvus (oculus parvus)

Organism: Drosophila melanogaster
Source: TransmiR v3, ChIP-seq

Level 1: binding at a predicted promoter (123):
- dme-mir-2b-1
- dme-mir-1003
- dme-mir-4974
- dme-mir-13b-2
- dme-mir-2a-1
- dme-mir-9374
- dme-mir-252
- dme-mir-988
- dme-mir-7
- dme-mir-263b
- dme-mir-4979
- dme-mir-2493
- dme-mir-4977
- dme-mir-iab-4
- dme-mir-4970
- dme-mir-276a
- dme-mir-2501
- dme-mir-4913
- dme-mir-4954
- dme-mir-1013
- dme-mir-31b
- dme-mir-9380
- dme-mir-4946
- dme-mir-965
- dme-mir-306
- dme-mir-4976
- dme-mir-1010
- dme-mir-993
- dme-mir-967
- dme-mir-4957
- dme-mir-4912
- dme-mir-33
- dme-mir-4919
- dme-mir-92b
- dme-mir-4987
- dme-mir-283
- dme-mir-10
- dme-mir-79
- dme-mir-998
- dme-mir-2a-2
- dme-mir-4941
- dme-mir-9370
- dme-mir-281-1
- dme-mir-2c
- dme-mir-972
- dme-mir-309
- dme-mir-9375
- dme-mir-2281
- dme-mir-999
- dme-mir-9382
- dme-mir-10404
- dme-mir-3
- dme-mir-184
- dme-mir-974
- dme-mir-996
- dme-mir-3644
- dme-mir-124
- dme-mir-969
- dme-mir-2489
- dme-mir-9a
- dme-mir-9371
- dme-mir-4969
- dme-mir-4910
- dme-mir-1015
- dme-mir-263a
- dme-mir-2492
- dme-mir-279
- dme-mir-308
- dme-mir-4956
- dme-mir-190
- dme-mir-4951
- dme-mir-1
- dme-mir-6-2
- dme-mir-958
- dme-mir-13a
- dme-mir-4960
- dme-mir-2496
- dme-mir-5
- dme-mir-281-2
- dme-mir-92a
- dme-mir-4964
- dme-mir-9c
- dme-mir-4949
- dme-mir-4971
- dme-mir-995
- dme-mir-4918
- dme-mir-2499
- dme-mir-4944
- dme-mir-11
- dme-mir-9b
- dme-mir-9369
- dme-mir-13b-1
- dme-mir-285
- dme-mir-1009
- dme-mir-iab-8
- dme-mir-304
- dme-mir-4962
- dme-mir-997
- dme-mir-2282
- dme-mir-307a
- dme-mir-973
- dme-mir-8
- dme-bantam
- dme-mir-286
- dme-mir-9377
- dme-mir-2283
- dme-mir-1012
- dme-mir-12
- dme-mir-9388
- dme-mir-4965
- dme-mir-3643
- dme-mir-4972
- dme-mir-9372
- dme-mir-6-3
- dme-mir-4943
- dme-mir-210
- dme-mir-4953
- dme-mir-4968
- dme-mir-966
- dme-mir-2b-2
- dme-mir-4
- dme-mir-4978
- dme-mir-6-1
